Organism: Saccharomyces cerevisiae
Source: YeastEnrichr library Pfam Domains 2019
Set type: genes whose proteins contain a domain or belong to a family

Genes (9):
SNT2, JHD2, RCO1, ECM5, SET4, BYE1, CTI6, SPP1, SET3

Gene list: PHD
